# Cajal-Retzius cell, Brain

Organism: Mus musculus
Source: CellMarker 2.0
Tissue: Brain
Condition: normal

Marker genes (50):
- Diablo (diablo, IAP-binding mitochondrial protein): single-cell sequencing (PMID 29545511)
- Fmn1 (formin 1): single-cell sequencing (PMID 29545511)
- Cdh4 (cadherin 4): single-cell sequencing (PMID 29545511)
- Dach1 (dachshund family transcription factor 1): single-cell sequencing (PMID 29545511)
- Kcnc2 (potassium voltage gated channel, Shaw-related subfamily, member 2): single-cell sequencing (PMID 29545511)
- Angpt1 (angiopoietin 1): single-cell sequencing (PMID 29545511)
- Epha3 (Eph receptor A3): single-cell sequencing (PMID 29545511)
- Cobll1 (Cobl-like 1): single-cell sequencing (PMID 29545511)
- Msi2 (musashi RNA-binding protein 2): single-cell sequencing (PMID 29545511)
- Cntnap2 (contactin associated protein-like 2): single-cell sequencing (PMID 29545511)
- Smad1 (SMAD family member 1): single-cell sequencing (PMID 29545511)
- Maml3 (mastermind like transcriptional coactivator 3): single-cell sequencing (PMID 29545511)
- Bbx (bobby sox HMG box containing): single-cell sequencing (PMID 29545511)
- Slc22a15 (solute carrier family 22 (organic anion/cation transporter), member 15): single-cell sequencing (PMID 29545511)
- Clstn2 (calsyntenin 2): single-cell sequencing (PMID 29545511)
- Pou6f2 (POU domain, class 6, transcription factor 2): single-cell sequencing (PMID 29545511)
- Aatf (apoptosis antagonizing transcription factor): single-cell sequencing (PMID 29545511)
- Robo2 (roundabout guidance receptor 2): single-cell sequencing (PMID 29545511)
- Cep112 (centrosomal protein 112): single-cell sequencing (PMID 29545511)
- Trp73 (transformation related protein 73): experiment (PMID 30886411); single-cell sequencing (PMID 29545511)
- Fat3 (FAT atypical cadherin 3): single-cell sequencing (PMID 29545511)
- Cacna2d2 (calcium channel, voltage-dependent, alpha 2/delta subunit 2): single-cell sequencing (PMID 29545511)
- Gfra1 (glial cell line derived neurotrophic factor family receptor alpha 1): single-cell sequencing (PMID 29545511)
- Nrg1 (neuregulin 1): single-cell sequencing (PMID 29545511)
- Ndnf (neuron-derived neurotrophic factor): single-cell sequencing (PMID 29545511)
- Tmem163 (transmembrane protein 163): single-cell sequencing (PMID 29545511)
- Slc2a13 (solute carrier family 2 (facilitated glucose transporter), member 13): single-cell sequencing (PMID 29545511)
- Utrn (utrophin): single-cell sequencing (PMID 29545511)
- Ripor2 (RHO family interacting cell polarization regulator 2): reported as Fam65b; single-cell sequencing (PMID 29545511)
- Elapor1 (endosome-lysosome associated apoptosis and autophagy regulator 1): reported as 5330417C22Rik; single-cell sequencing (PMID 29545511)
- Cdyl (chromodomain protein, Y chromosome-like): single-cell sequencing (PMID 29545511)
- Frmd4b (FERM domain containing 4B): single-cell sequencing (PMID 29545511)
- Plekha7 (pleckstrin homology domain containing A7): single-cell sequencing (PMID 29545511)
- Kcnh7 (potassium voltage-gated channel, subfamily H (eag-related), member 7): single-cell sequencing (PMID 29545511)
- Kcnb2 (potassium voltage gated channel, Shab-related subfamily, member 2): single-cell sequencing (PMID 29545511)
- Ebf3 (early B cell factor 3): single-cell sequencing (PMID 29545511)
- Bin1 (bridging integrator 1): single-cell sequencing (PMID 29545511)
- Fndc3b (fibronectin type III domain containing 3B): single-cell sequencing (PMID 29545511)
- Dscaml1 (DS cell adhesion molecule like 1): single-cell sequencing (PMID 29545511)
- Thsd7b (thrombospondin, type I, domain containing 7B): single-cell sequencing (PMID 29545511)
- Tmem200a (transmembrane protein 200A): single-cell sequencing (PMID 29545511)
- Pdzd2 (PDZ domain containing 2): single-cell sequencing (PMID 29545511)
- Gpc1 (glypican 1): single-cell sequencing (PMID 29545511)
- B3galt1 (UDP-Gal:betaGlcNAc beta 1,3-galactosyltransferase, polypeptide 1): single-cell sequencing (PMID 29545511)
- Dync1i1 (dynein cytoplasmic 1 intermediate chain 1): single-cell sequencing (PMID 29545511)
- Ccdc148 (coiled-coil domain containing 148): single-cell sequencing (PMID 29545511)
- Emx2os (Emx2 opposite strand/antisense transcript, non-protein coding): single-cell sequencing (PMID 29545511)
- Rbms1 (RNA binding motif, single stranded interacting protein 1): single-cell sequencing (PMID 29545511)
- Reln (reelin): experiment (PMID 34719691)
- Cacna2d1 (calcium channel, voltage-dependent, alpha2/delta subunit 1): single-cell sequencing (PMID 29545511)

Cell Ontology: CL:0000695
Papers: Single-cell profiling of the developing mouse brain and spinal cord with split-pool barcoding. Science (New York, N.Y.) 2018 (PMID 29545511) | Scalable analysis of cell-type composition from single-cell transcriptomics using deep recurrent learning. Nature methods 2019 (PMID 30886411) | Comprehensive analyses of RNA-seq and genome-wide data point to enrichment of neuronal cell type subsets in neuropsychiatric disorders. Molecular psychiatry 2021 (PMID 34719691)
